# PMC5687841 F6

Organism: Homo sapiens
Source: Enrichr library PFOCR Pathways 2023
Set type: genes read from a pathway figure of a published paper
Resource: https://pfocr.wikipathways.org/

Genes (20):
EGF, LCK, LTA, LTBR, MGLL, MYD88, NGF, REL, RELA, RELB, SDC4, SERPINB2, SPHK1, TAB2, TAB3, TGFA, TIRAP, TNF, TRAF6, ZAP70

Study: PMC5687841
